# gap junction channel activity involved in AV node cell-bundle of His cell electrical coupling

Organism: Homo sapiens
Source: Gene Ontology annotations
Aspect: molecular function
Evidence codes: IBA biological aspect of ancestor; IDA direct assay; IEA electronic annotation; ISS sequence or structural similarity; NAS non-traceable author statement

A wide pore channel activity that enables a direct cytoplasmic connection from an AV node cell to a bundle of His cell. The gap junction passes electrical signals between the cells contributing to cardiac conduction.

Genes annotated directly (3):
- GJD3 (gap junction protein delta 3): enables, IBA
- GJC1 (gap junction protein gamma 1): enables, ISS; IEA
- GJA5 (gap junction protein alpha 5): enables, IDA PMID:22247482

Shown not to apply (1):
- GJC3 (gap junction protein gamma 3): enables, NAS PMID:21742272

Identifier: GO:0086077
Synonyms: gap junction channel activity involved in atrioventricular node cell-bundle of His cell electrical coupling
Parent terms: is a gap junction channel activity involved in cardiac conduction electrical coupling
